# voltage-gated sodium channel activity

Organism: Xenopus tropicalis
Source: Gene Ontology annotations
Aspect: molecular function
Evidence codes: IBA biological aspect of ancestor; IEA electronic annotation

Enables the transmembrane transfer of a sodium ion by a voltage-gated channel. A voltage-gated channel is a channel whose open state is dependent on the voltage across the membrane in which it is embedded.

Genes annotated directly (1):
- tpcn1 (two pore segment channel 1): enables, IEA

Genes annotated directly: enables, IEA; IBA (6):
- scn1a (sodium channel, voltage gated, type I alpha subunit)
- scn2a (sodium channel, voltage gated, type II alpha subunit)
- scn3a (sodium channel, voltage gated, type III alpha subunit)
- scn4a (sodium channel, voltage gated, type IV alpha subunit)
- scn5a (sodium channel, voltage gated, type V alpha subunit)
- scn8a (sodium channel, voltage gated, type VIII alpha subunit)

Genes annotated directly: enables, IBA (8):
cacna1a, cacna1b, cacna1c, cacna1e, cacna1f, cacna1s, LOC100495031, pkd2

Identifier: GO:0005248
Synonyms: voltage gated sodium channel activity; voltage-dependent sodium channel activity; voltage-gated sodium ion channel activity; voltage-sensitive sodium channel
Parent terms: is a sodium channel activity
Child terms with annotated genes: voltage-gated sodium channel activity involved in cardiac muscle cell action potential (1)
